Relations of Homo sapiens SKAP1 in curated interaction databases, through Pathway Commons

SKAP1 interacts with ALMS1 (IntAct/BioGRID) [PMID 26186194, 28514442]; AP3M1 (BioGRID) [PMID 26186194]; APP (BioGRID) [PMID 21832049]; APPBP2 (IntAct/BioGRID) [PMID 26186194, 28514442, 33961781]; ASPM (IntAct/BioGRID) [PMID 26186194, 28514442, 33961781]; ATAD3B (BioGRID) [PMID 33961781]; ATXN2 (BioGRID) [PMID 26186194]; BLCAP (IntAct/BioGRID) [PMID 25416956]; CASP7 (IntAct) [PMID 32814053]; CC2D1B (BioGRID) [PMID 33961781]; CCP110 (IntAct/BioGRID) [PMID 26186194, 28514442, 33961781]; CFAP410 (IntAct/BioGRID) [PMID 26186194, 28514442, 33961781]; CUL2 (BioGRID) [PMID 26186194]; DDX11L8 (BioGRID) [PMID 26186194]; DOCK7 (BioGRID) [PMID 26186194]; DYNLL2 (BioGRID) [PMID 21516116]; EEIG1 (IntAct/BioGRID) [PMID 25416956, 31515488]; ELP3 (BioGRID) [PMID 26186194]; EML3 (IntAct/BioGRID) [PMID 26186194, 28514442]; EXPH5 (IntAct/BioGRID) [PMID 26186194, 28514442]; FYB1 (IntAct/BioGRID/HPRD) [PMID 9671755, 9748251, 16461356, 19798671, 29127148]; FYN (BIND/IntAct/BioGRID/HPRD) [PMID 9195899, 9748251, 10229084, 12171928]; GRB2 (IntAct/BioGRID/HPRD) [PMID 12171928]; GTF3C1 (BioGRID) [PMID 26186194]; GTPBP6 (BioGRID) [PMID 26186194].
SKAP1 interacts with HOOK3 (BioGRID) [PMID 33961781]; HPS3 (BioGRID) [PMID 26186194]; JPH1 (IntAct/BioGRID) [PMID 26186194, 28514442]; KLHDC3 (IntAct/BioGRID) [PMID 26186194, 28514442, 33961781]; KSR1 (IntAct/BioGRID) [PMID 26186194, 28514442]; LCK (BioGRID/HPRD) [PMID 9195899, 10229084]; LYN (BioGRID/HPRD) [PMID 9195899]; MAP7D1 (IntAct/BioGRID) [PMID 28514442]; MCM8 (BioGRID) [PMID 26186194]; MTMR1 (IntAct/BioGRID) [PMID 26186194, 28514442, 33961781]; MYCBP2 (IntAct/BioGRID) [PMID 26186194, 28514442, 33961781]; MYO9A (IntAct/BioGRID) [PMID 26186194, 28514442, 33961781]; MYO9B (IntAct/BioGRID) [PMID 26186194, 28514442]; NCAPD3 (BioGRID) [PMID 26186194]; NCAPH2 (BioGRID) [PMID 26186194]; NEFL (BioGRID) [PMID 26186194]; NEK1 (IntAct/BioGRID) [PMID 26186194, 28514442, 33961781]; NEK4 (IntAct/BioGRID) [PMID 26186194, 28514442, 33961781]; NPHP4 (IntAct/BioGRID) [PMID 26186194, 28514442, 33961781]; P4HB (IntAct) [PMID 32814053]; PAX3 (IntAct/BioGRID) [PMID 26186194, 28514442, 33961781]; PDRG1 (BioGRID) [PMID 26186194, 33961781]; PER1 (BioGRID) [PMID 26186194]; PHLDB3 (IntAct/BioGRID) [PMID 26186194, 28514442]; PIK3C3 (IntAct/BioGRID) [PMID 26186194, 28514442, 33961781].
SKAP1 interacts with PIK3R2 (IntAct/BioGRID) [PMID 26186194, 28514442, 33961781]; PIK3R3 (BioGRID) [PMID 26186194]; PIP5K1A (BioGRID) [PMID 26186194]; PKN2 (BioGRID) [PMID 26186194]; PKN3 (IntAct/BioGRID) [PMID 26186194, 28514442, 33961781]; PLD2 (BioGRID) [PMID 26186194]; PLEKHH3 (IntAct/BioGRID) [PMID 26186194, 28514442, 33961781]; PLP1 (IntAct) [PMID 32814053]; POLA1 (BioGRID) [PMID 26186194]; POLR1A (IntAct/BioGRID) [PMID 26186194, 28514442, 33961781]; POLR1B (IntAct/BioGRID) [PMID 26186194, 28514442, 33961781]; POLR1D (BioGRID) [PMID 26186194]; POLR1E (IntAct/BioGRID) [PMID 26186194, 28514442, 33961781]; POLR1G (BioGRID) [PMID 26186194, 33961781]; POLR2L (IntAct/BioGRID) [PMID 26186194, 28514442]; POLR3A (IntAct/BioGRID) [PMID 26186194, 28514442, 33961781]; POLR3B (BioGRID) [PMID 26186194]; POLRMT (BioGRID) [PMID 26186194]; PPHLN1 (IntAct/BioGRID) [PMID 26186194, 28514442, 33961781]; PRAM1 (IntAct/BioGRID) [PMID 25416956, 31515488, 32296183]; PRR14L (IntAct/BioGRID) [PMID 26186194, 28514442, 33961781]; PTPRC (BioGRID/HPRD) [PMID 11909961]; PUSL1 (BioGRID) [PMID 26186194]; RECQL4 (IntAct/BioGRID) [PMID 26186194, 28514442, 33961781]; REXO5 (IntAct/BioGRID) [PMID 26186194, 28514442, 33961781].
SKAP1 interacts with RTEL1 (IntAct/BioGRID) [PMID 26186194, 28514442]; SBF1 (IntAct/BioGRID) [PMID 26186194, 28514442, 33961781]; SEC63 (BioGRID) [PMID 26186194]; SENP1 (BioGRID) [PMID 33961781]; SENP5 (BioGRID) [PMID 26186194]; SETD5 (IntAct/BioGRID) [PMID 26186194, 28514442, 33961781]; SETX (BioGRID) [PMID 26186194]; SH2D4A (IntAct/BioGRID) [PMID 25416956]; SKAP2 (IntAct/BioGRID) [PMID 26186194, 28514442, 33961781]; SRC (BioGRID/HPRD) [PMID 9195899]; SUGCT (IntAct/BioGRID) [PMID 26186194, 28514442, 33961781]; SUPT6H (IntAct/BioGRID) [PMID 26186194, 28514442]; TASOR (IntAct/BioGRID) [PMID 26186194, 28514442, 33961781]; TBL2 (BioGRID) [PMID 26186194]; TIGD5 (IntAct/BioGRID) [PMID 26186194, 28514442, 33961781]; TRMT1 (BioGRID) [PMID 26186194]; TRMT44 (BioGRID) [PMID 26186194, 33961781]; TTF2 (IntAct/BioGRID) [PMID 26186194, 28514442, 33961781]; UCKL1 (BioGRID) [PMID 26186194, 33961781]; URI1 (IntAct/BioGRID) [PMID 26186194, 28514442, 33961781]; USP54 (IntAct/BioGRID) [PMID 26186194, 28514442, 33961781]; UTP15 (BioGRID) [PMID 26186194]; UXT (BioGRID) [PMID 26186194, 33961781]; WRN (IntAct/BioGRID) [PMID 26186194, 28514442, 33961781]; ZNF324 (IntAct/BioGRID) [PMID 26186194, 28514442].
SKAP1 interacts with ZNF644 (IntAct/BioGRID) [PMID 26186194, 28514442, 33961781]; ZNHIT2 (IntAct/BioGRID) [PMID 26186194, 28514442, 33961781]; ZNHIT6 (IntAct/BioGRID) [PMID 26186194, 28514442].